prostate carcinoma in situ
Xenopus tropicalis, Alliance of Genome Resources disease annotations

An in situ carcinoma that is located in the prostate.

Identifier: DOID:8634
Synonyms: carcinoma in situ of prostate; Intraepithelial Prostatic Neoplasias; Prostatic Intraepithelial Neoplasia; Prostatic Intraepithelial Neoplasm; Prostatic Intraepithelial Neoplasms
Parent terms: is a prostate carcinoma; is a in situ carcinoma
Evidence codes: IEA electronic annotation

Associated genes (37):
- LOC101730710 (glutathione S-transferase P 1): marker via orthology, IEA based on Gstp1 (Rno)
- slc30a4 (solute carrier family 30 (zinc transporter), member 4): marker via orthology, IEA based on SLC30A4 (Hsa)
- amacr (alpha-methylacyl-CoA racemase): marker via orthology, IEA based on AMACR (Hsa)
- apex1 (APEX nuclease (multifunctional DNA repair enzyme) 1): marker via orthology, IEA based on APEX1 (Hsa)
- aurka (aurora kinase A): marker via orthology, IEA based on AURKA (Hsa)
- smad4 (SMAD family member 4): marker via orthology, IEA based on SMAD4 (Hsa)
- lrp1 (LDL receptor related protein 1): marker via orthology, IEA based on Lrp1 (Rno)
- fgf6 (fibroblast growth factor 6): marker via orthology, IEA based on FGF6 (Hsa)
- igf1 (insulin like growth factor 1): marker via orthology, IEA based on Igf1 (Rno)
- LOC100490385 (glutathione S-transferase P 1): marker via orthology, IEA based on Gstp1 (Rno)
- map2k4 (mitogen-activated protein kinase kinase 4): marker via orthology, IEA based on MAP2K4 (Hsa)
- ptgs2 (prostaglandin-endoperoxide synthase 2): marker via orthology, IEA based on PTGS2 (Hsa)
- csf1r (colony stimulating factor 1 receptor): marker via orthology, IEA based on CSF1R (Hsa)
- timp4 (TIMP metallopeptidase inhibitor 4): marker via orthology, IEA based on TIMP4 (Hsa)
- kdrl (kinase insert domain receptor like): marker via orthology, IEA based on FLT1 (Hsa)
- st14 (suppression of tumorigenicity 14): marker via orthology, IEA based on ST14 (Hsa)
- prss8 (serine protease 8): marker via orthology, IEA based on PRSS8 (Hsa)
- fzd4 (frizzled class receptor 4): marker via orthology, IEA based on FZD4 (Hsa)
- phb1 (prohibitin 1): marker via orthology, IEA based on PHB1 (Hsa)
- esr1 (estrogen receptor 1): implicated via orthology, IEA based on Esr1 (Rno)
- btg2 (BTG family member 2): marker via orthology, IEA based on BTG2 (Hsa)
- map2k6 (mitogen-activated protein kinase kinase 6): marker via orthology, IEA based on MAP2K6 (Hsa)
- cdkn1b (cyclin-dependent kinase inhibitor 1B (p27, Kip1)): marker via orthology, IEA based on CDKN1B (Hsa)
- areg (Amphiregulin): marker via orthology, IEA based on AREG (Hsa)
- rela (RELA proto-oncogene, NF-kB subunit): marker via orthology, IEA based on RELA (Hsa)
- cyp19a1 (cytochrome P450 family 19 subfamily A member 1): implicated via orthology, IEA based on CYP19A1 (Hsa)
- lef1 (lymphoid enhancer binding factor 1): marker via orthology, IEA based on LEF1 (Hsa)
- carm1 (coactivator associated arginine methyltransferase 1): marker via orthology, IEA based on CARM1 (Hsa)
- atm (ATM serine/threonine kinase): marker via orthology, IEA based on ATM (Hsa)
- map2k7 (mitogen-activated protein kinase kinase 7): marker via orthology, IEA based on MAP2K7 (Hsa)
- aurkb (aurora kinase B): marker via orthology, IEA based on AURKB (Hsa)
- fgf8 (fibroblast growth factor 8): implicated via orthology, IEA based on FGF8 (Hsa)
- tp63 (tumor protein p63): marker via orthology, IEA based on TP63 (Hsa)
- esr2 (estrogen receptor 2): implicated via orthology, IEA based on Esr2 (Rno)
- rxra (retinoid X receptor alpha): marker via orthology, IEA based on Rxra (Rno)
- creb3l4 (cAMP responsive element binding protein 3-like 4): marker via orthology, IEA based on CREB3L4 (Hsa)
- hdac1 (histone deacetylase 1): marker via orthology, IEA based on HDAC1 (Hsa)
